Organism: Schizosaccharomyces pombe
Source: Gene Ontology annotations
Aspect: biological process
Evidence codes: IMP mutant phenotype

Genes annotated directly (1):
- alp4 (gamma tubulin complex GCP2 subunit Alp4): involved in, IMP PMID:17486116

GO term: astral microtubule anchoring at mitotic spindle pole body
Any process in which an astral microtubule is maintained in a specific location in a cell by attachment to a mitotic spindle pole body. Microtubules attach to spindle pole bodies at the minus end.
Identifier: GO:1990734
Parent terms: is a microtubule anchoring at spindle pole body
